Organism: Homo sapiens
Source: Harmonizome dataset CCLE Cell Line Gene Expression Profiles
Set type: cell line
Association: gene-cell line associations by differential expression of gene across cell lines
Measurement: gene expression by microarray

High expression (267):
CPNE9, LIPJ, RBM4B, CHMP1B, GSTK1, RBM4, RARRES1, DDX60L, WDR86, PSMG2, SSPN, VAPA, PPP4R1, KL, TOP6BL, CRYGN, MUC16, CMYA5, SPOCK2, RNMT, SLC44A2, SHFL, HEATR4, HYAL4, HOOK2,
ANPEP, CALCOCO1, STX19, MX2, LOC440434, MPPE1, ZNF853, ZNF558, SLC1A6, IQCN, LAMP1, ZNF436-AS1, CEP192, RALBP1, PARP14, PARP12, GPR180, NAPG, FAM186A, EPSTI1, PTPN2, COX6B2, PET100, MYL12A, ZNF561,
ZNF479, AKAP4, ERP27, COMMD2, SNHG28, RGL3, RCE1, RAB12, PROSER2, DDX60, LY6E, NRBP2, STXBP2, DHTKD1, MX1, OR4N4, KDM2A, PNPLA6, LIPF, TMEM205, CALB1, SLC27A6, CTSF, CYP4B1, CCNY,
SRI, ACOXL, TSC22D2, NIPA2, ASCC1, KLHDC7B, PKD1L2, SVIL, TLR3, FAM9C, CASP14, LOC692247, LYNX1, EIF2AK2, FBXL12, TPTE, EIF3G, CYFIP1, GAA, PXYLP1, CMPK2, SLC29A3, KLRD1, OTUD1, LRFN4,
NMB, ADAMTSL4, PWRN2, FBXL3, BPGM, ALPP, TRPV6, STARD13, RHPN1-AS1, RPL8, NDUFA7, RSAD2, NIPBL, WDR83OS, ALDH3B1, AKAP3, WSCD2, LINC00525, KEAP1, METTL4, ZNF662, PRDX6, ALX3, IFT80, PRKCSH,
ZNF33A, LOC727924, RIMOC1, ZFP42, STK31, CORO6, USP6NL, PLSCR1, ZNF490, DHRS1, TLR1, PLA2G1B, LIPA, ESYT2, SH3YL1, ZC3HAV1, NFE2L3, DNAJB1, CALML5, GOLPH3, PSORS1C1, C10orf67, SNX14, NMNAT2, PALM3,
RBM7, ZFP36L1, GSDMD, PRKCI, CLSTN3, LOC100506530, TM9SF2, CPN2, LOC100049716, KCNAB1, TLR6, HTR1D, UPK2, XGY2, HELZ2, AGBL3, KRT81, MUC4, MEGF6, BBS1, PRKAA1, HBP1, HERC6, PHF11, MYH14,
NT5C3A, PRSS55, GARIN5A, CCT6B, ZNF627, DNAJC21, CXCL11, SIRT5, ZNF34, UCA1, CFAP43, PLBD1, LOC100505710, PADI1, NDUFB7, OBSL1, DNM2, XG, PIGV, PTPRR, ARGLU1, TMEM255B, IFI44, YES1, TWSG1,
CDH18, ANKRD12, IFIT2, NAXD, GJA5, IFI44L, ETV7, N4BP1, SLC52A1, PRB4, CYP11A1, PLAAT2, BEST2, LXN, AHSA2P, TRPV1, CPZ, STX10, HERPUD2, RICTOR, GRN, OOEP, SLC9D1, ABCA4, LRRC8E,
PODXL, NUP155, C4orf17, GABRP, LOC100506713, ANKIB1, ATP8B3, PDCD10, TEX56P, XAF1, AFG3L2, NDFIP2, STK3, LOC100506548, ZNF572, CDC37, ARL14, DMBX1, CLK4, RIGI, HERC5, UBAC2-AS1, PPP1R3A, MAT2B, WFDC10A,
RAB40A, ALOX5, ACADVL, INHA, CXCL10, CPAMD8, CHKA, MIR23AHG, IFIT3, DDX47, PARP9, NEDD9, SHISA5, SSH3, MYL12B, BMP15, FAM90A1

Low expression (387):
CSNK1G1, MAFG, MRPL12, DCXR, PTBP3, COX7B2, ZNF337, GPS1, ZNF668, XCR1, MAJIN, ARHGEF9, ADGRG5, TLL2, RAB9BP1, POLR3K, DDX3Y, MGC16025, PSMA8, DDX51, LUC7L, NANP, ABHD12, DSG1, PCSK1,
PPIF, APMAP, LOC100507353, FRMPD3, PABIR1, ZNF609, DDX54, LOC653160, IDH3A, TIMM17A, TBCE, DAOA-AS1, FZR1, DUS3L, ENTPD6, DKFZp434L192, ELAC2, OR10J1, SPPL2C, C1QTNF7, ANAPC11, GZF1, RABEPK, ARHGDIA, EPS15L1,
SNRNP25, DYNLT2, ASCL2, DRD5, LOC100506331, UBE2J2, RP1, TRIP4, RAB35, HMCN2, SDK1, UNC45B, APOBEC3A, FASTKD2, NTPCR, NPRL3, CLPP, NEXMIF, THEMIS, SHISA8, PIEZO2, SRPRB, ITM2B, TSNAX, LIPI,
TNFSF8, TF, ZNF230, MYOD1, FH, EXTL3, BEND2, MS4A8, CHRNB3, LOC100505609, CRLS1, NUP188, PFAS, NHLH2, MVK, CYP20A1, CRYGA, SLC25A22, OR2S2, INTS7, SLC25A2, POLR3B, PTH, POMK, NEUROG3,
RSPO1, LEFTY1, BCORP1, EIF2B3, SNORD114-3, ZNF557, PEX26, RBBP5, MAPKBP1, GRM2, PYGB, C20orf96, GPR137, DBH-AS1, VBP1, LOC100505851, LOC401134, NLGN4X, ALYREF, PGBD2, TMEM38B, ZNF174, POLR1E, THOP1, CRB2,
SEC23B, SERTM1, ACSM5, C2CD4C, TMEM151B, IPPK, RNF121, SLC5A1, PTPRO, STRA13, H2BC13, ULK4, LRRN4CL, SRRD, SNRPF, LYZL4, ZNF692, MAPK8IP1, TMEM138, PPIL3, CSNK2A1, GINS1, TRMT6, MEX3B, XKR6,
CD247, CCDC59, GIMAP1, TIMM50, CRYM, CDH6, ATP1B3, FAM209A, ZNF689, EFCAB12, MGC45800, LYAR, MSANTD1, PYGM, TBC1D20, NEXN-AS1, TGFBRAP1, PCLAF, CTNNA2, SRF, C2CD3, ZP2, MCHR1, TMX4, LOC100506258,
AMER1, PDPK1, SLC39A3, ELMOD1, DNLZ, SMAP2, SMTNL1, EXOG, NPHP4, LMX1A, DNAH9, IKZF3, ZNF672, SFSWAP, APOA2, COA4, EOLA2, SARDH, EPRS1, MMRN1, PWP1, FBXO10, OPN5, GNPAT, ATIC,
FAM110B, SMIM21, ATP10A, FXN, SEC11C, RSPO2, ASIP, C14orf39, GABRD, NOL6, INSM1, LOC100507201, PRPH2, OGFOD2, IL36R, RITA1, SCRN3, DCPS, LOC388780, ANGPTL7, TMEM266, RANBP3, SCO1, KLHL8, MYRIP,
ABCB8, NDUFAF5, ACO1, CNST, NCLN, LOC100505841, TAFA4, KIF25, RNF126, ZBTB11, NDUFC1, PACRG, NOP56, CTC1, PRKRA, YRDC, PAX3, LOC729164, IL24, TMEM35A, TAF15, PNRC2, ADCYAP1R1, CCR9, CLCN5,
GPLD1, COG2, PQBP1, RAB36, CCDC107, CRYBA1, MRGPRX3, RABIF, CAPN10, IDE, ZNF764, ANAPC5, HAUS7, TAAR1, ABHD17B, RBM18, COL6A6, ISLR2, SLC25A25, REG1CP, LIMK1, ANAPC7, LOC440117, ACSF3, DUS1L,
BAALC-AS2, P2RY14, PSMD8, MPHOSPH9, RPS23, DPP6, CTU2, NCDN, CPXCR1, PGAM5, IMP4, ZNF143, NDUFS7, PIAS4, CYP2C19, MC5R, KCNA1, RMDN3, C12orf43, LOC100506286, QSOX2, OR2H1, SH3BP5L, CMA1, KBTBD8,
BORCS6, LOC100128751, SHROOM4, SLC25A10, RRP12, SART3, H2AX, LOC100506379, PPP1R10, SLC27A4, LOC100505784, LONP1, SMARCAL1, CYP3A7, PNOC, ZNF516, KMT5A, TRPC6, NUBP1, MKKS, HOXD3, SLC31A1, NSMAF, KCNJ16, GPN3,
CMTM2, TAS2R8, COL2A1, LOC284865, AEN, TAF5L, SGTA, PRPS1L1, TLR4, LOC100507443, SIRPB2, LOC100507403, LOC93432, SLC5A4, PPP2R2B, KCNJ3, ZAN, ARSB, CD93, ARFRP1, RNF34, LOC646268, APLP1, ACAP3, BPESC1,
EID2, RFK, CRACR2A, PUS7L, ANGPT4, U2AF2, DEXI, FBP2, IL10RA, SLC36A1, ZNF281, TFE3, ARL2BP, ESF1, ACOD1, MSI1, MED27, AP3D1, IL33R, CD200, LOC286359, ULBP3, ISY1, UCK1, DNAJB7,
CDH20, RBM20, RRP8, SLC9B1, GPATCH4, DKK2, VPS16, PRR35, GPR132, IL36B, SLC25A51, LDB2

Set: HDQP1
cell line derived from breast (Cancer Cell Line Encyclopedia)
